GO term: myelination in peripheral nervous system
Species: Rattus norvegicus
Database: Gene Ontology annotations
Description: The process in which neuronal axons and dendrites become coated with a segmented lipid-rich sheath (myelin) to enable faster and more energetically efficient conduction of electrical impulses. The sheath is formed by the cell membranes of Schwann cells in the peripheral nervous system. Adjacent myelin segments are separated by a non-myelinated stretch of axon called a node of Ranvier.
Identifier: GO:0022011
Synonyms: peripheral nervous system myelination
Parent terms: is a peripheral nervous system axon ensheathment; is a myelination; part of Schwann cell development
Child terms with annotated genes: peripheral nervous system myelin maintenance (9); peripheral nervous system myelin formation (4)
Aspect: biological process
Evidence codes: IBA biological aspect of ancestor; IEA electronic annotation; IMP mutant phenotype; ISO sequence orthology; ISS sequence or structural similarity

Genes annotated directly (11):
- Adgrg6 (adhesion G protein-coupled receptor G6): involved in, IBA; ISO
- Arhgef10 (Rho guanine nucleotide exchange factor 10): involved in, IEA; ISO
- Cntnap1 (contactin associated protein 1): involved in, ISS; ISO
- Dag1 (dystroglycan 1): involved in, IEA; ISO
- Myoc (myocilin): involved in, ISS; ISO
- Nf1 (neurofibromin 1): acts upstream of or within, ISO | involved in, ISS
- Pard3 (par-3 family cell polarity regulator): involved in, ISS; ISO
- Pi4ka (phosphatidylinositol 4-kinase alpha): involved in, ISO
- Plec (plectin): involved in, ISO
- Sh3tc2 (SH3 domain and tetratricopeptide repeats 2): acts upstream of or within, ISO | involved in, ISO
- Sirt2 (sirtuin 2): involved in, IMP PMID:21949390; IEA; ISO

Genes annotated directly: acts upstream of or within, ISO (13):
Adam22, Col6a1, Ilk, Itgb4, Lgi4, Nrg1, Ntrk2, Ntrk3, Pmp22, Pou3f1, Pou3f2, Ski, Slc25a46

Further genes annotated to more specific terms (9):
Akt1, Akt2, Dicer1, Fa2h, Ncmap, Ndrg1, Pals1, Prx, Sod1
